Organism: Homo sapiens
Source: ChEA3, ENCODE ChIP-seq library
Content: genes bound by the factor in one ENCODE ChIP-seq experiment

Putative targets (1849):
AAK1, AASS, AATF, ABCA17P, ABCC5, ABCD2, ABCF3, ABHD1, ABHD10, ABI2, ABRAXAS2, ABTB2, ACAA1, ACAD10, ACAD9, ACADSB, ACAP2, ACAT1, ACER2, ACO1, ACSL3, ACTA2, ACTG1, ACTR8, ADAM10,
ADAM28, ADAP1, ADAT2, ADH5, ADIPOR1, ADO, ADSS2, AFG1L, AFMID, AGFG1, AGO1, AICDA, AK9, AKAP1, AKAP9, AKIP1, AKR7A2, ALAS1, ALDH1B1, ALDH4A1, ALG1, ALG6, ALKBH4, ALS2, AMACR,
AMDHD2, AMZ2, ANAPC1, ANAPC11, ANG, ANGEL2, ANKFY1, ANKMY1, ANKRD13C-DT, ANKRD49, ANP32B, ANXA11, AP1AR, AP1G1, AP2A2, AP2B1, AP4M1, APC, API5, APLP1, APPL1, APRT, ARF3, ARFGAP1, ARFGAP2,
ARFGEF2, ARHGAP10, ARHGAP30, ARHGEF18, ARL16, ARL5B, ARL6IP5, ARL6IP6, ARMC2, ARPC1A, ARPC3, ASB8, ASL, ASNS, ASPM, ASPSCR1, ATAD3B, ATG13, ATG16L1, ATG4C, ATG5, ATG9A, ATL3, ATN1, ATP1A1,
ATP1B3, ATP2A3, ATP5F1D, ATP5IF1, ATP5MC3, ATP5MG, ATP6AP1, ATP6V0A2, ATP6V0C, ATP6V1C1, ATP6V1E1, ATP8B5P, ATXN7L3B, AUH, AXIN1, AXIN2, B3GALT6, B4GALNT1, BAG5, BATF, BBIP1, BBS1, BBS10, BBS12, BBS4,
BBS9, BBX, BCAS2, BCAS4, BCDIN3D, BCL6, BDNF-AS, BET1, BET1L, BFAR, BID, BIRC6, BIVM, BLMH, BNIP1, BOLA1, BOP1, BORCS5, BORCS8, BORCS8-MEF2B, BPGM, BPNT1, BRAT1, BRCA1, BRCA2,
BRD3, BRD3OS, BRMS1, BRMS1L, BTBD8, BTF3L4, BTG3, BTN2A2, BUB1B, C1D, C1GALT1C1, CAB39L, CADPS2, CALHM2, CALM1, CALR3, CALU, CAMK1D, CAMK4, CAMTA2, CARS1, CASP3, CASTOR3P, CBR1, CBX1,
CBX8, CBY1, CC2D1A, CCAR1, CCDC126, CCDC127, CCDC136, CCDC15, CCDC167, CCDC191, CCDC22, CCDC28A, CCNB2, CCNDBP1, CCS, CCT4, CCT6A, CD19, CD244, CD274, CD320, CD47, CD58, CD63, CD81,
CD9, CD99P1, CDAN1, CDC26, CDC37, CDC42, CDC42BPG, CDC42SE1, CDC50A, CDC73, CDCP1, CDK10, CDK4, CDKN1C, CDKN3, CEBPG, CENPC, CENPK, CEP120, CEP164, CEP19, CEP192, CEP68, CEP78, CEP85,
CETN2, CETN3, CFAP263, CFAP43, CFAP57, CFAP70, CFAP97, CGAS, CHAC2, CHAF1B, CHCHD1, CHCHD10, CHCHD2, CHCHD7, CHD6, CHIC1, CHIC2, CHMP7, CHPF, CHST11, CHTF8, CINP, CKAP2L, CLDND1, CLEC16A,
CLGN, CLIP2, CLIP4, CLK1, CLN6, CLP1, CLSPN, CLTCL1, CLUHP3, CLYBL, CMC1, CMTM3, CMTR1, CNBP, CNIH4, CNOT6L, CNTROB, COA7, COCH, COMMD2, COMMD8, COPB2, COPS2, COPS7A, COPS9,
COQ8B, COX4I1, COX8A, CPSF1, CR1L, CRACR2A, CRBN, CREB1, CREG1, CRELD1, CRIPT, CRLF3, CRLS1, CRYZ, CRYZL1, CSDE1, CSK, CSPP1, CSRP2, CSTF2T, CTCF, CTDSPL2, CTNNB1, CTR9, CTSF,
CTSH, CTU2, CUEDC2, CUL3, CUL7, CUTC, CWF19L2, CYB561D2, CYB5R5, CYP4V2, CYP51A1, CYTH4, DAGLB, DANCR, DARS1, DBNL, DCAF12, DCAF17, DCAF8, DCTN1, DCTN2, DCTN5, DDB1, DDHD2, DDIT4,
DDX47, DDX50, DDX51, DDX52, DECR1, DECR2, DEDD, DEF6, DELE1, DENND10P1, DENND1A, DENR, DEPDC5, DGCR2, DGKE, DGKQ, DGUOK, DHCR24, DHRS13, DHX35, DHX58, DIAPH1, DIAPH2, DICER1-AS1, DIDO1,
DISP2, DISP3, DLD, DNAAF1, DNAAF2, DNAH14, DNAI7, DNAJA3, DNAJB1, DNAJB2, DNAJC10, DNAJC11, DNAJC18, DNAJC30, DNAJC8, DNAJC9, DNASE2, DNM3, DNMT3A, DOK1, DOLPP1, DOP1A, DPAGT1, DPF2, DPH1,
DPH3, DPM1, DPP7, DPP8, DPY19L2, DQX1, DRAM2, DRC2, DRG2, DROSHA, DSN1, DTNBP1, DUS4L, DUSP10, DUSP11, DUSP5, DYM, DYNC1LI1, DYNC2I1, DYNC2LI1, DYNLRB1, DYNLRB2, DYNLT1, DYNLT2B, DYNLT3,
E2F6, ECD, EDEM1, EDEM2, EDF1, EEF1AKMT1, EEF1G, EEF2, EFCAB11, EFHC1, EFL1, EHD1, EHD3, EI24, EID2, EID2B, EID3, EIF1AD, EIF1B, EIF1B-AS1, EIF2B1, EIF2B3, EIF2B4, EIF2D, EIF3G,
EIF3L, EIF3M, EIF4G2, EIF5, EIPR1, ELAC1, ELAC2, ELOVL5, EMC1, EMC4, EMG1, EML4, ENDOD1, ENO1, ENTPD4, EPHB1, EPM2AIP1, ERGIC2, ERGIC3, ERO1B, ESCO2, ESPL1, ESYT2, ETFB, ETFDH,
ETNK1, ETV3, EXD3, EXO5, EXOSC2, EXOSC3, EXOSC7, EZH1, EZR, FAF2, FAM114A2, FAM120C, FAM131A, FAM149B1, FAM151B, FAM162A, FAM167A, FAM24B, FAM53C, FAM66B, FAN1, FANCB, FANCC, FANCL, FARP2,
FARSA, FARSB, FASTK, FASTKD1, FASTKD2, FASTKD5, FBF1, FBL, FBXO2, FBXO21, FBXO22, FBXO31, FBXO32, FBXO4, FBXO42, FBXW11, FBXW5, FCHO1, FDPS, FDX1, FDX2, FECH, FERMT3, FEZ1, FGF9,
FIG4, FIGNL1, FIS1, FITM2, FKBP1A, FKBP1A-SDCBP2, FKBP1B, FLNB, FLVCR2, FNTA, FOSL1, FOXO1, FOXRED1, FPGS, FRMD8, FSCN1, FSD1, FTL, FTO, FTX, FUCA1, FUNDC1, FZD4, G2E3, GAA,
GADD45G, GALK1, GALNT11, GALT, GART, GATAD1, GATC, GCAT, GCC1, GCC2, GCFC2, GCHFR, GCN1, GCNT2, GCSAM, GDAP2, GDE1, GDI2, GDPD1, GEMIN2, GEMIN4, GEMIN5, GGACT, GIGYF2, GIT2,
GLB1, GLB1L, GLIPR1L2, GLOD4, GLRX3, GLUD1, GLYCTK, GM2A, GMEB1, GMPPA, GMPR, GNPAT, GNPDA1, GNPDA2, GNPTG, GOLGA1, GOLGB1, GOT2, GPALPP1, GPAM, GPATCH4, GPD1L, GPN2, GPR137B, GSS,
GSTCD, GSTK1, GSTM4, GTF2A2, GTF2B, GTF2F2, GTF2H3, GTF2H5, GUK1, GUSB, GUSBP11, GXYLT1, H1-10, H1-10-AS1, H1-2, H2AJ, H2BC11, H3-3A, H3P6, HADH, HADHA, HADHB, HARBI1, HARS1, HAUS2,
HAX1, HBS1L, HCFC2, HDAC10, HDAC3, HDDC3, HEATR1, HEATR5B, HEBP2, HELZ2, HERC5, HERPUD2, HEXA, HEY2, HGS, HIBADH, HIF1A, HIF1AN, HIGD2B, HINT1, HLA-H, HM13, HMGA1, HMGB1, HMGB3,
HMGCL, HMGN3, HNRNPM, HSBP1, HSCB, HSD17B12, HSF2, HSF2BP, HSPA4L, HSPA9, HSPB1, HUS1, HVCN1, IAH1, IARS1, IARS2, IBTK, ICA1L, ICAM3, ICMT, IDH3G, IDI1, IDS, IER2, IFFO1,
IFI27L1, IFIT5, IFNAR1, IFNAR2, IFRD2, IFT43, IFT81, IGHMBP2, IL17RD, ILK, IMPA1, IMPDH2, ING5, INPP1, INPP5B, INSIG1, INTS11, INTS5, INTS6L, IPO4, IPO8, IQCC, IQCE, IQGAP3, IRAG1-AS1,
IRAK1BP1, IRAK4, IREB2, IRF2, IRF8, ISG15, ITCH, ITGB1BP1, JADE1, JADE2, JAGN1, JAM2, JKAMP, JMJD1C, JMJD4, JMJD7, JMJD7-PLA2G4B, JMJD8, JMY, JPT2, JRKL, JUND, KANSL2, KARS1, KAT2A,
KAT6A, KATNAL1, KBTBD4, KBTBD6, KBTBD7, KBTBD8, KCNJ2, KCTD21, KCTD5, KDELR2, KDELR3, KDM4A, KDM5C, KIAA0319, KIAA0753, KIAA1328, KIF11, KIF20A, KIF21A, KIF21B, KIF5B, KIFAP3, KLC1, KLC4, KLHDC1,
KLHDC3, KLHL22, KLHL23, KLHL24, KLHL36, KLHL9, KLLN, KMT2C, KPNA1, KPNA3, KPNA6, KRABD4, L2HGDH, L3MBTL2, L3MBTL3, LAMP1, LAMTOR2, LAMTOR3, LANCL1, LARP4, LARS1, LATS1, LATS2, LCA5, LDLRAP1,
LENG1, LENG9, LETM2, LGMN, LHX2, LIG4, LIN7B, LINC00336, LINC00921, LINC01816, LMCD1, LMO4, LNPK, LOH12CR2, LRCH1, LRP10, LRPAP1, LRRC20, LRRC57, LRRFIP2, LSM1, LSM4, LSM7, LTV1, LUZP1,
LY6E, MAF1, MAFF, MAGEE2, MAGEF1, MAGEH1, MAGOH, MAGOHB, MALT1, MAP2K6, MAP3K1, MAP3K11, MAP3K8, MAP9, MAPK8IP3, MAPRE1, MAPRE3, MARCHF3, MARCHF5, MARCHF8, MARK2, MARK3, MARS1, MARS2, MARVELD3,
MAT2A, MBP, MBTPS1, MCPH1, MCRIP1, MCU, MCUR1, MDH2, ME2, MED19, MED21, MED25, MED28, MED4, MED6, MEF2A, MEI1, MELTF, METAP1D, METAP2, METTL1, METTL14, METTL22, METTL25B, METTL27,
METTL2B, MFAP3, MFHAS1, MFN1, MFN2, MGAT2, MIEF1, MIEN1, MIGA1, MINDY1, MINDY3, MIPEP, MIR1539, MIR2861, MIR3175, MIR3178, MIR3180-5, MIR3936HG, MIR3939, MIR4470, MIR4519, MIR4750, MIR4754, MIR611, MIR718,
MIS18BP1, MKRN1, MLH3, MLLT10, MLLT11, MLXIP, MMACHC, MMADHC, MNS1, MNX1-AS1, MOB3C, MOCS2, MOK, MON1B, MON2, MORC2-AS1, MPZL1, MREG, MRFAP1L1, MRI1, MRM2, MRPL14, MRPL20, MRPL21, MRPL30,
MRPL39, MRPL40, MRPL50, MRPL55, MRPS15, MRPS18A, MRPS25, MRPS26, MRPS27, MRPS31, MRPS35, MRPS6, MRS2, MRTO4, MSH6, MSL3B, MSRB2, MT2A, MTA2, MTARC2, MTCH2, MTERF1, MTERF4, MTF2, MTFMT,
MTFR1L, MTHFD2, MTMR14, MTMR3, MTMR6, MTRR, MTX2, MUS81, MX2, MYBBP1A, MYBL2, N4BP2, NAA16, NAA25, NAA80, NACC2, NADK2, NADSYN1, NAE1, NAF1, NANP, NAPG, NARS1, NAXE, NBEA,
NBPF3, NCAPH2, NCDN, NCKAP1L, NCOR1, NDUFA1, NDUFA12, NDUFA5, NDUFA6, NDUFA8, NDUFAB1, NDUFB10, NDUFB4, NDUFB6, NDUFS3, NDUFV1, NDUFV2, NECAP2, NEIL2, NEK11, NEK4, NELFA, NELFCD, NEU3, NEURL3,
NFAT5, NFKB2, NFKBIA, NFRKB, NFYB, NGLY1, NHLRC3, NHP2, NIBAN3, NIM1K, NIPAL1, NIT1, NKAPP1, NKIRAS1, NLE1, NLRP1, NLRX1, NMD3, NOA1, NOC3L, NOL11, NOL8, NOM1, NOMO3, NOP2,
NOP53, NPEPPS, NPHP3-AS1, NPHP4, NPTN, NR1D1, NR1H2, NR2C1, NR2C2AP, NRBF2, NRDC, NRF1, NSUN5, NT5C, NT5DC3, NUB1, NUDCD3, NUDT1, NUDT14, NUDT2, NUDT3, NUDT6, NUDT9, NUP205, NUP210,
NUP50, NUP58, NUP93, NUSAP1, NXPH3, NXT1, OBI1, OFD1, OGDH, OIP5-AS1, OMA1, OPA1, OPA3, ORC3, ORC5, OS9, OSBPL6, OSCP1, OTUD3, OTUD4, OTUD6B, OVCA2, OXR1, OXSM, P2RX5,
P2RX5-TAX1BP3, P4HA1, PABIR2, PABPC1L, PACC1, PACRGL, PACSIN1, PAG1, PAK2, PALB2, PAM16, PARK7, PARP11, PARP2, PCCA, PCDHGB7, PCGF6, PCID2, PCLAF, PCM1, PCMT1, PCMTD1, PCMTD2, PCNT, PCSK4,
PCYT2, PDE1B, PDE4DIP, PDE8A, PDIA3, PDIA5, PDP1, PDS5A, PDS5B, PDXK, PDZD11, PDZD7, PEBP1, PEDS1, PEDS1-UBE2V1, PEX11A, PEX6, PFDN2, PFDN5, PGAP2, PGBD1, PGM2, PGRMC2, PHB2, PHETA1,
PHF13, PHKB, PHKG2, PHLDA1, PHYHIPL, PIAS3, PIBF1, PIGH, PIGK, PIGL, PIGM, PIH1D1, PIK3IP1, PIK3R1, PIK3R6, PINK1, PIP4K2C, PKM, PLA2G12A, PLCG2, PLEKHA1, PLEKHA8, PLEKHF1, PLIN3, PLPPR2,
PLS1, PML, PMM1, PMPCA, PMPCB, PNMA8A, PNMA8B, PNRC1, PNRC2, POC1A, POC5, POFUT1, POGLUT2, POLD1, POLDIP2, POLE3, POLH, POLI, POLK, POLR1A, POLR2C, POLR2H, POLR2J2, POLR2K, POLR3A,
POLR3F, POLR3GL, POLR3H, POM121, POMT1, POP1, POP4, POP7, PPAN, PPAN-P2RY11, PPCDC, PPDPF, PPIB, PPIL4, PPM1F, PPP1CB, PPP1R15A, PPP1R2, PPP1R35, PPP1R3E, PPP1R42, PPP1R7, PPP1R8, PPP2CA, PPP3CC,
PRCP, PRDM10, PRDX2, PREB, PRELID3A, PRIM1, PRKAA1, PRKCSH, PRKDC, PRKRIP1, PRMT6, PRMT7, PRORSD1P, PRPSAP1, PRRC2C, PRRT2, PRXL2A, PRXL2B, PSENEN, PSMA6, PSMA7, PSMB4, PSMC1, PSMD12, PSMD8,
PSMD9, PSPC1, PSTPIP1, PSTPIP2, PTAR1, PTCD1, PTCD3, PTDSS2, PTEN, PUDP, PURG, PUS1, PXMP4, PXT1, RAB23, RAB29, RAB33B, RAB36, RAB3GAP2, RAB40B, RAB4A, RAB5A, RABGGTB, RAD51AP1, RAD51C,
RAD54L, RAD9A, RANBP6, RARS1, RARS2, RASA3, RASGRP1, RASL11B, RASSF7, RB1, RBAK, RBBP9, RBL1, RBL2, RBM12B, RBM18, RBM19, RBM22, RBM26-AS1, RBM28, RBM3, RBM48, RBM5, RBMX2, RBPJ,
RBX1, RCC1, RCOR3, RCSD1, RDM1, RECQL, REEP4, REEP5, RERG, REXO4, RFC3, RFC5, RFX2, RFX5, RFXAP, RGS10, RGS14, RGS16, RGS2, RIF1, RINT1, RIPK3, RLIM, RMND1, RND1,
RNF10, RNF103, RNF114, RNF115, RNF138, RNF139, RNF141, RNF144A, RNF146, RNF170, RNF207, RNF216P1, RNF4, RNF8, RNGTT, ROCK1, ROMO1, RP9P, RPA2, RPAP3, RPF2, RPL11, RPL12, RPL13, RPL22,
RPL22L1, RPL23AP7, RPL24, RPL26L1, RPL29, RPL31, RPL37A, RPL39, RPL5, RPL7L1, RPP38, RPP40, RPRD1B, RPS10, RPS10-NUDT3, RPS15, RPS19BP1, RPS24, RPS29, RPS4X, RPS6KA1, RPS6KC1, RPS7, RPS8, RPSA,
RPUSD3, RRAGA, RRP7A, RRP7BP, RRS1, RSL1D1, RSPH3, RTL8A, RTTN, RUNDC3B, RUSC1, RWDD2B, RXYLT1, S100A13, S100A6, SACK1D, SAFB2, SAMD12, SAP30L-AS1, SART1, SAT1, SAT2, SAYSD1, SBDS, SBF1,
SBF2, SCAF8, SCAMP1, SCAMP3, SCAMP5, SCAND2P, SCARB1, SCARNA17, SCARNA2, SCFD1, SCLY, SCML2, SCNM1, SCO1, SDCBP, SDHA, SDHAP3, SDHB, SEC14L1, SEC22B, SEC23IP, SEC24D, SEC63, SECISBP2L, SELENOM,
SELENOW, SEM1, SEMA6A, SEMA7A, SENP5, SENP7, SEPTIN11, SEPTIN7P9, SERHL, SERINC5, SF1, SF3A3, SFI1, SFMBT1, SGCB, SGSM3, SH3BGRL, SH3BP1, SH3GLB2, SHKBP1, SHMT1, SIGLEC6, SIKE1, SIL1, SIN3B,
SINHCAF, SIPA1, SIRAL1, SIRT7, SKA1, SKA2, SKA3, SKAP2, SKIC8, SLC10A7, SLC11A2, SLC12A2-DT, SLC19A1, SLC25A12, SLC25A16, SLC25A19, SLC25A24, SLC25A36, SLC25A39, SLC25A44, SLC25A45, SLC25A5-AS1, SLC26A2, SLC26A6, SLC27A1,
SLC29A3, SLC30A5, SLC33A1, SLC35D1, SLC37A4, SLC38A7, SLC39A14, SLC3A2, SLC46A1, SLC46A3, SLC4A8, SLC5A3, SLC5A6, SLC7A11, SLC7A6, SLC7A6OS, SLC9B1, SLCO5A1, SLU7, SMARCA5, SMARCAD1, SMARCD2, SMC5, SMG6, SMIM11,
SMPD3, SMYD3, SMYD4, SNAI3, SNAPC1, SNAPIN, SNHG11, SNHG12, SNHG15, SNHG20, SNHG3, SNIP1, SNRK, SNRNP27, SNRNP48, SNRPA1, SNRPD1, SNX11, SNX13, SNX2, SNX29, SNX3, SNX5, SNX6, SORBS1,
SORL1, SP140, SPAG16, SPAG8, SPATA4, SPATA7, SPCS3, SPDL1, SPIDR, SPIN1, SPIN3, SPPL2B, SPRY4, SPRYD4, SRCIN1, SRF, SRP14, SRP19, SRPK1, SRPK2, SRSF9, SSB, SSBP1, SSRP1, ST14,
ST20, ST3GAL4, STAG3, STAM, STARD3, STARD5, STAT2, STIM2, STK17B, STK38, STK4, STMN1, STOML1, STX18-AS1, STX1A, STX5, STXBP1, SUCLG2, SUFU, SUMF1, SUMO3, SUN1, SUPT20H, SURF2, SVBP,
SWI5, SWT1, SYNCRIP, SYNJ1, SYPL1, SYS1-DBNDD2, SYT11, TADA1, TAF11, TAF1A, TAF1C, TAF5, TAMM41, TARBP1, TBC1D12, TBC1D23, TBC1D25, TBC1D2B, TBC1D30, TBC1D8, TBK1, TBXAS1, TCEA1, TCF25, TCFL5,
TCIRG1, TCTA, TDP1, TECPR2, TELO2, TENT2, TES, TESMIN, TFDP2, TFG, THADA, THAP7-AS1, THOC1, THSD1P1, THYN1, TIA1, TIGD7, TIMCC, TIMM10B, TIMM8B, TIMM9, TINF2, TKFC, TM9SF1, TM9SF2,
TMBIM6, TMED10, TMED2, TMED5, TMEM101, TMEM102, TMEM106A, TMEM106B, TMEM106C, TMEM120A, TMEM120B, TMEM126B, TMEM140, TMEM168, TMEM179B, TMEM184B, TMEM185A, TMEM186, TMEM214, TMEM219, TMEM38B, TMEM39B, TMEM42, TMEM79, TMEM9,
TMOD3, TMSB15B, TMX1, TNFAIP1, TNFRSF10A, TNFRSF10B, TNFRSF10D, TNFSF8, TNIK, TNPO2, TNS2, TOM1L1, TOMM20, TOMM34, TOMM5, TOMM6, TOP3B, TOR1A, TOR1AIP2, TOR3A, TOX4, TPCN2, TPD52, TPP2, TPRKB,
TPST1, TPX2, TRA2A, TRA2B, TRABD, TRADD, TRAF3, TRAF5, TRAM1, TRAP1, TRAPPC11, TRAPPC2L, TRAPPC5, TRIAP1, TRIM33, TRIM35, TRIM37, TRIM62, TRIM68, TRIP13, TRIT1, TRMT13, TRMT1L, TRMT5, TRNAU1AP,
TRNP1, TRNT1, TROAP, TRUB1, TSPAN31, TSPYL2, TSPYL4, TSR1, TTC17, TTC23L, TTC28-AS1, TTC4, TTF1, TUBA1A, TUBB2A, TUBD1, TUT7, TXLNA, TXNDC17, TXNRD3, TYW2, U2SURP, UAP1L1, UBA1, UBALD1,
UBE2G2, UBE2H, UBE2T, UBE2V2, UBE3D, UBE4A, UBL7, UBLCP1, UBOX5, UBQLN1, UBXN2B, UGDH, UGGT2, UIMC1, ULK4, UNKL, UPRT, UQCRC1, UQCRFS1, URM1, USP10, USP2, USP21, USP30, USP33,
USP39, USP47, USP51, UTP4, VAMP4, VAPB, VAV2, VCF2, VDAC3, VIRMA, VPS33A, VPS4A, VRK2, VTA1, VTI1B, VWA1, WBP11, WDFY1, WDR1, WDR12, WDR19, WDR20, WDR27, WDR43, WDR45,
WDR53, WDR55, WDR75, WDR90, WDR93, WIPI2, WRAP73, XAB2, XBP1, XPA, XPO5, XPO7, XPR1, XRCC1, XRCC2, XRCC5, YDJC, YEATS2, YES1, YIPF2, YIPF5, YOD1, YTHDC1, YWHAE, YWHAH,
YY1, ZBTB17, ZBTB24, ZBTB25, ZBTB43, ZBTB48, ZBTB5, ZC3H13, ZC3H8, ZC4H2, ZDHHC16, ZDHHC17, ZDHHC21, ZDHHC4, ZFAND5, ZFAND6, ZFC3H1, ZFP14, ZFP36, ZFP82, ZMAT3, ZMYM1, ZMYM5, ZMYND10, ZNF100,
ZNF132, ZNF18, ZNF184, ZNF225, ZNF234, ZNF239, ZNF251, ZNF266, ZNF267, ZNF271P, ZNF28, ZNF280C, ZNF281, ZNF285, ZNF287, ZNF30, ZNF300, ZNF326, ZNF329, ZNF335, ZNF346, ZNF35, ZNF354B, ZNF367, ZNF382,
ZNF391, ZNF395, ZNF397, ZNF415, ZNF426, ZNF44, ZNF441, ZNF445, ZNF449, ZNF451, ZNF468, ZNF483, ZNF484, ZNF490, ZNF518B, ZNF525, ZNF527, ZNF529, ZNF540, ZNF544, ZNF551, ZNF552, ZNF554, ZNF555, ZNF563,
ZNF57, ZNF574, ZNF575, ZNF589, ZNF593, ZNF600, ZNF607, ZNF610, ZNF611, ZNF614, ZNF624, ZNF625, ZNF625-ZNF20, ZNF644, ZNF649, ZNF652, ZNF658, ZNF671, ZNF691, ZNF700, ZNF706, ZNF709, ZNF71, ZNF738, ZNF75A,
ZNF761, ZNF765, ZNF766, ZNF767P, ZNF77, ZNF774, ZNF781, ZNF787, ZNF793, ZNF799, ZNF8, ZNF805, ZNF813, ZNF821, ZNF845, ZNF879, ZNF880, ZNG1C, ZNG1E, ZP3, ZRSR2, ZSCAN23, ZUP1, ZXDC

Experiment (factor, cell type, genome): NRF1 GM12878 HG19
